GO term: regulation of mitochondrial mRNA stability
Species: Candida albicans SC5314
Database: Gene Ontology annotations
Description: Any process that modulates the propensity of mitochondrial mRNA molecules to degradation. Includes processes that both stabilize and destabilize mitochondrial mRNAs.
Identifier: GO:0044528
Parent terms: is a regulation of mRNA stability
Aspect: biological process
Evidence codes: IMP mutant phenotype

Genes annotated directly (1):
- PUF3 (mRNA-binding protein): acts upstream of or within, IMP PMID:26474309
